GOBP_REGULATION_OF_MODIFICATION_OF_SYNAPTIC_STRUCTURE
Homo sapiens, MSigDB 2026.2.Hs, GO biological process

regulation of modification of synaptic structure

Exact source: GO:1905244

Members (19):
- ABL1 (ABL proto-oncogene 1, non-receptor tyrosine kinase)
- AGAP1 (ArfGAP with GTPase domain, ankyrin repeat and PH domain 1)
- AMOT (angiomotin)
- BAIAP2 (BAR/IMD domain containing adaptor protein 2)
- CAMKV (CaM kinase like vesicle associated)
- CLN3 (CLN3 lysosomal/endosomal transmembrane protein, battenin)
- CTTNBP2 (cortactin binding protein 2)
- CYFIP1 (cytoplasmic FMR1 interacting protein 1)
- EGLN1 (egl-9 family hypoxia inducible factor 1)
- EPHA4 (EPH receptor A4)
- ITSN1 (intersectin 1)
- KIF5B (kinesin family member 5B)
- PDXP (pyridoxal phosphatase)
- PRMT8 (protein arginine methyltransferase 8)
- RAPGEF2 (Rap guanine nucleotide exchange factor 2)
- RHOA (ras homolog family member A)
- RHOB (ras homolog family member B)
- STRN4 (striatin 4)
- ZDHHC17 (zDHHC palmitoyltransferase 17)
